regulation of lamellipodium morphogenesis (GO:2000392)
Homo sapiens, miEAA, GO Annotations indirect mature

microRNAs (101):
hsa-miR-1-3p, hsa-miR-125b-5p, hsa-miR-130b-5p, hsa-miR-1321, hsa-miR-143-3p, hsa-miR-145-5p, hsa-miR-149-3p, hsa-miR-15b-5p, hsa-miR-16-5p, hsa-miR-1827, hsa-miR-188-5p, hsa-miR-192-3p, hsa-miR-197-5p, hsa-miR-199a-3p, hsa-miR-199a-5p, hsa-miR-204-5p, hsa-miR-2054, hsa-miR-211-5p, hsa-miR-216a-5p, hsa-miR-218-5p, hsa-miR-219b-3p, hsa-miR-224-3p, hsa-miR-302b-5p, hsa-miR-302d-5p, hsa-miR-302f,
hsa-miR-30a-5p, hsa-miR-3121-5p, hsa-miR-3127-3p, hsa-miR-3132, hsa-miR-3140-3p, hsa-miR-3175, hsa-miR-320a-3p, hsa-miR-328-3p, hsa-miR-328-5p, hsa-miR-330-3p, hsa-miR-34a-5p, hsa-miR-3529-5p, hsa-miR-363-3p, hsa-miR-3664-3p, hsa-miR-3667-3p, hsa-miR-373-3p, hsa-miR-379-5p, hsa-miR-3913-3p, hsa-miR-3929, hsa-miR-4270, hsa-miR-4433a-3p, hsa-miR-4441, hsa-miR-4478, hsa-miR-4524b-3p, hsa-miR-4642,
hsa-miR-4649-3p, hsa-miR-4695-5p, hsa-miR-4698, hsa-miR-4722-5p, hsa-miR-4728-5p, hsa-miR-4739, hsa-miR-4753-3p, hsa-miR-4756-5p, hsa-miR-4768-3p, hsa-miR-4776-3p, hsa-miR-4793-5p, hsa-miR-4802-3p, hsa-miR-485-5p, hsa-miR-489-3p, hsa-miR-510-5p, hsa-miR-512-5p, hsa-miR-514a-3p, hsa-miR-514b-3p, hsa-miR-5196-3p, hsa-miR-520a-3p, hsa-miR-520c-3p, hsa-miR-522-3p, hsa-miR-552-5p, hsa-miR-5690, hsa-miR-5696,
hsa-miR-579-3p, hsa-miR-608, hsa-miR-664b-3p, hsa-miR-665, hsa-miR-6716-5p, hsa-miR-6731-5p, hsa-miR-6734-3p, hsa-miR-6754-5p, hsa-miR-6755-5p, hsa-miR-6756-3p, hsa-miR-6785-5p, hsa-miR-6808-5p, hsa-miR-6826-3p, hsa-miR-6832-3p, hsa-miR-6866-3p, hsa-miR-6883-5p, hsa-miR-6884-5p, hsa-miR-6893-5p, hsa-miR-708-5p, hsa-miR-7106-5p, hsa-miR-7160-5p, hsa-miR-744-5p, hsa-miR-765, hsa-miR-8085, hsa-miR-940,
hsa-miR-942-3p
